# transmembrane receptor protein kinase activity

Organism: Sus scrofa
Source: Gene Ontology annotations
Aspect: molecular function
Evidence codes: IEA electronic annotation

Combining with a signal and transmitting the signal from one side of the membrane to the other to initiate a change in cell activity by catalysis of the reaction: a protein + ATP = a phosphoprotein + ADP.

Genes annotated directly (1):
- TEK (TEK receptor tyrosine kinase): enables, IEA

Further genes annotated to more specific terms (72):
A0A5G2RBJ3, ACVR1, ACVR1B, ACVR1C, ACVR2A, ACVR2B, ACVRL1, AMHR2, AXL, BMPR1A, BMPR1B, BMPR2, CSF1R, DDR1, DDR2, EFEMP1, EGFR, EPHA1, EPHA10, EPHA2, EPHA3, EPHA4, EPHA5, EPHA6, EPHA7,
EPHA8, EPHB1, EPHB2, EPHB3, EPHB4, EPHB6, ERBB2, ERBB3, ERBB4, FGFR1, FGFR2, FGFR3, FGFR4, FGFRL1, FLT1, FLT3, FLT4, HJV, IGF1R, INSR, INSRR, KDR, KIT, LOC110261493, MERTK,
MET, MPZ, MST1R, MUSK, NRP1, NRP2, NTRK1, NTRK2, NTRK3, PDGFRA, PDGFRB, PDGFRL, RET, ROR2, ROS1, SPACA4, TGFBR1, TGFBR2, TGFBR3, TGFBR3L, TIE1, TYRO3

Identifier: GO:0019199
Parent terms: is a protein kinase activity; is a transmembrane signaling receptor activity
Child terms with annotated genes: transmembrane receptor protein serine/threonine kinase activity (17); transmembrane receptor protein tyrosine kinase activity (56)
